Organism: Homo sapiens
Source: Enrichr library DisGeNET
Set type: genes associated with a disease
Resource: https://www.disgenet.org

Genes (169):
ADAM17, ADAR, AFP, ALB, ANGPT2, APOBEC3G, ARHGAP4, ATN1, C2, CALR, CCN2, CCR8, CD14, CD244, CD34, CD69, CDR3, CHDH, CIITA, CLTC, CNR1, CXCL10, CXCL8, CXCL9, CXCR5,
DSTN, EHMT2, EPHA1, EPO, ERV3-1, ERVK-11, ERVK-19, ESR1, FBL, FH, FOXP3, GEM, GHRL, GPBAR1, GPT, GSN, GSTK1, GSTP1, GZMB, HAVCR2, HCN1, HCN2, HLA-A, HLA-C, HLA-DMA,
HLA-DPA1, HLA-DPA2, HLA-DPB1, HLA-DQA1, HLA-DQB1, HLA-DRB1, HLA-E, HLA-G, HLA-J, HSPA1L, HTR4, ICOS, IFNA1, IFNA13, IFNA2, IFNG, IFNGR1, IFNGR2, IFNL3, IGFBP2, IGFBP7, IL10, IL17A, IL17C, IL17D,
IL1A, IL2, IL21, IL21R, IL22, IL23A, IL2RA, IL32, IL4, IL6, IL7R, ISG20, JMJD6, KCNH2, KCNQ1, KCTD9, KIF1B, KIR2DL1, KIR2DL3, KIR3DL1, KLRC1, KLRC2, MAPK9, MAPKAP1, MAVS,
MBL2, MIR106A, MIR122, MIR146A, MIR192, MIR195, MIR210, MIR224, MIR4804, MIR99A, MIRLET7I, MMP3, MT-ATP8, MT-TL1, MT1G, MT1M, NCAM1, NCR1, NKX2-5, NUCB1, OPN1SW, PAEP, PAG1, PNPLA3, PPARG,
PPIP5K1, PPP1R2C, PRF1, PSMB9, PTPN11, RAG1, RBM45, RO60, RORA, RPTOR, RRM2B, SERPINH1, SFTA2, SLC17A5, SLC25A6, SLC4A1, SLCO6A1, SOCS1, SPP1, SRY, SSB, STAT1, STAT4, TAP1, TBX18,
TCF19, TGFB1, TIPE2, TLR1, TLR2, TLR3, TLR4, TLR7, TNF, TNFRSF1A, TNFSF10, TNPO1, TRBV20OR9-2, TRIM21, TXN, VARS2, VDR, VPS51, XPO4

Gene list: Complete atrioventricular block
